Organism: Homo sapiens
Source: miEAA, miRWalk Pathways mature

microRNAs (65):
hsa-miR-193b-3p, hsa-miR-484, hsa-miR-29b-3p, hsa-miR-30b-5p, hsa-miR-29c-3p, hsa-miR-30d-5p, hsa-let-7a-5p, hsa-miR-335-5p, hsa-miR-92a-3p, hsa-miR-26b-5p, hsa-miR-503-5p, hsa-miR-106b-5p, hsa-miR-423-3p, hsa-miR-935, hsa-miR-29a-3p, hsa-miR-18a-3p, hsa-miR-100-5p, hsa-miR-101-3p, hsa-miR-152-3p, hsa-miR-877-5p, hsa-miR-375-3p, hsa-miR-93-3p, hsa-miR-421, hsa-miR-149-5p, hsa-miR-342-3p,
hsa-miR-17-3p, hsa-miR-887-3p, hsa-miR-877-3p, hsa-miR-124-3p, hsa-miR-301b-3p, hsa-miR-143-3p, hsa-miR-99b-5p, hsa-miR-126-3p, hsa-miR-30e-5p, hsa-miR-744-5p, hsa-miR-1180-3p, hsa-miR-940, hsa-miR-320a-3p, hsa-let-7b-5p, hsa-miR-93-5p, hsa-miR-324-5p, hsa-miR-19b-3p, hsa-miR-24-3p, hsa-miR-34a-5p, hsa-miR-769-5p, hsa-miR-26a-5p, hsa-miR-103a-3p, hsa-miR-148a-3p, hsa-miR-16-5p, hsa-miR-185-5p,
hsa-miR-140-5p, hsa-miR-155-5p, hsa-miR-148b-3p, hsa-miR-10a-5p, hsa-miR-1260b, hsa-miR-615-3p, hsa-miR-1-3p, hsa-miR-194-5p, hsa-miR-99a-5p, hsa-miR-15b-5p, hsa-miR-125b-5p, hsa-miR-369-5p, hsa-miR-186-5p, hsa-miR-192-5p, hsa-miR-215-5p

microRNA set: WP241 One Carbon Metabolism
